microRNA set: Iqgap2
Species: Mus musculus
Database: miEAA, miRTarBase mature

microRNAs (8):
mmu-miR-301b-3p, mmu-miR-34b-5p, mmu-miR-466d-5p, mmu-miR-466i-5p, mmu-miR-466k, mmu-miR-466l-5p, mmu-miR-684, mmu-miR-760-5p
